Relations of Homo sapiens MEST in curated interaction databases, through Pathway Commons

MEST interacts with ABCD3 (IntAct/BioGRID) [PMID 17353931]; APP (BioGRID) [PMID 21832049]; BAG6 (BioGRID) [PMID 21900206]; BLOC1S2 (IntAct/BioGRID) [PMID 21900206]; C6orf47 (IntAct/BioGRID) [PMID 32296183]; CD300C (IntAct/BioGRID) [PMID 21988832]; CDC42 (BioGRID) [PMID 31871319]; CEP63 (IntAct) [PMID 35709258]; CEP70 (IntAct/BioGRID) [PMID 21900206]; CFTR (IntAct) [PMID 29924966, 31324722]; CIAO2A (IntAct/BioGRID) [PMID 32296183]; CIDEB (IntAct/BioGRID) [PMID 32296183]; CMTM3 (IntAct/BioGRID) [PMID 21900206]; CRELD2 (IntAct/BioGRID) [PMID 21900206]; CYLD (BioGRID) [PMID 31067453]; DBN1 (IntAct/BioGRID) [PMID 21900206]; ESR1 (IntAct/BioGRID) [PMID 31527615]; FBXO2 (BioGRID) [PMID 33961781]; FBXO7 (BioGRID) [PMID 27503909]; FEZ1 (IntAct/BioGRID) [PMID 21900206]; FST (IntAct/BioGRID) [PMID 21900206]; GAD2 (IntAct/BioGRID) [PMID 32296183]; HGS (BioGRID) [PMID 19019082]; ING5 (IntAct/BioGRID) [PMID 21900206]; KIFAP3 (IntAct/BioGRID) [PMID 21900206].
MEST interacts with LIME1 (IntAct/BioGRID) [PMID 32296183]; MAPT (IntAct) [PMID 35063084]; MPZL2 (IntAct/BioGRID) [PMID 21988832]; RHOA (BioGRID) [PMID 31871319]; RHOBTB1 (BioGRID) [PMID 31871319]; RHOH (BioGRID) [PMID 31871319]; RND2 (BioGRID) [PMID 31871319]; RNF19B (IntAct/BioGRID) [PMID 32296183]; SMYD3 (IntAct/BioGRID) [PMID 17353931]; SNCA (BioGRID) [PMID 36634849]; SNX7 (IntAct) [PMID 21900206]; SOX2 (BioGRID) [PMID 34732716]; TGOLN2 (BioGRID) [PMID 35696571]; TMEM106B (BioGRID) [PMID 33545068]; TOMM40 (BioGRID) [PMID 31536960]; TRIM67 (BioGRID) [PMID 36215168]; VDAC1 (BioGRID) [PMID 31536960]; VDAC2 (BioGRID) [PMID 31536960]; VDAC3 (BioGRID) [PMID 31536960]; ZNF205 (IntAct/BioGRID) [PMID 21900206]; ZNF579 (IntAct/BioGRID) [PMID 21900206].